Organism: Drosophila melanogaster
Source: Alliance of Genome Resources disease annotations
Evidence codes: IEA electronic annotation

Associated genes (2):
- CG43367 (uncharacterized protein): implicated via orthology, IEA based on NBEAL2 (Hsa), Nbeal2 (Mmu)
- sens-2 (senseless-2): implicated via orthology, IEA based on GFI1B (Hsa)

Disease: gray platelet syndrome
A blood platelet disease characterized by selective deficiency in the number and contents of platelet alpha-granules, macrothrombocytopenia, enlarged platelets, myelofibrosis, splenomegaly, and increased bleeding time that has material basis in homozygous or compound heterozygous mutation in the NBEAL2 gene on chromosome 3p21.
Identifier: DOID:0111044
Synonyms: BDPLT4; GPS; gray platelet syndromes; grey platelet syndrome; grey platelet syndromes; platelet alpha-granule deficiency
Parent terms: is a autosomal recessive disease; is a blood platelet disease; is a syndrome; is a Inherited Blood Coagulation Disease
